Microlissencephaly
Homo sapiens, DisGeNET, all sources

UMLS: C1956147
Class: Disease or Syndrome

Score 0.3 or more (33):
KATNB1, NDE1, TUBG1, WDR62, BUB1B, DYNC1H1, DNMT3A, ERCC6, FOXG1, KIF2A, KIF5C, ORC1, SLC2A1, TBCD, TCF4, H4C3, CASK, DNM1L, PQBP1, TRAIP, STAMBP, PLK4, PNKP, SIN3A, KIFBP,
DONSON, ZC4H2, TSEN34, CEP63, TSEN2, MFSD2A, TSEN54, MIR17HG

Score 0.1 to 0.3 (1):
CIT

Score below 0.1, mostly text-mined (6):
- TUBB2B (tubulin beta 2B class IIb)
- ACTG1 (actin gamma 1)
- P4HB (prolyl 4-hydroxylase subunit beta)
- TUBA1A (tubulin alpha 1a)
- ADGRL2 (adhesion G protein-coupled receptor L2)
- RNU4ATAC (RNA, U4atac small nuclear)
